MSH6 (Homo sapiens): relations recorded in curated interaction databases

MSH6 interacts with ACE2 (BioGRID) [PMID 36057605]; ACTC1 (BioGRID) [PMID 30890647]; ACTR1A (BioGRID) [PMID 35831314]; ADAR (BioGRID) [PMID 32433965]; ADRM1 (HPRD) [PMID 16990800]; AGR2 (BioGRID) [PMID 30575818]; AICDA (BioGRID) [PMID 34983926]; AIM2 (IntAct/BioGRID) [PMID 25665578]; AIRE (BioGRID) [PMID 20085707]; AKR7A2 (IntAct/BioGRID) [PMID 26496610]; ANG (IntAct) [PMID 28777577]; ANKRD17 (BioGRID) [PMID 26344197]; ANP32E (IntAct) [PMID 24463511]; ARFGEF1 (BioGRID) [PMID 35271311]; ATF2 (BIND) [PMID 15546613]; ATM (BioGRID/HPRD) [PMID 10783165, 11877377]; ATP6V1B2 (BioGRID) [PMID 22863883]; ATR (BioGRID) [PMID 20029092]; AURKB (BioGRID) [PMID 31586073]; BABAM2 (BioGRID) [PMID 35831314]; BAP1 (BioGRID) [PMID 35446349]; BARD1 (BioGRID) [PMID 11498787, 16391231]; BIRC3 (BioGRID) [PMID 30948266]; BIRC6 (BioGRID) [PMID 35831314]; BLM (BioGRID/HPRD) [PMID 10783165, 11877377, 15064730, 35831314].
MSH6 interacts with BRCA1 (BIND/BioGRID/HPRD) [PMID 10783165, 11498787, 11877377, 16260778, 25184681]; BRCC3 (BioGRID) [PMID 35831314]; BRD4 (BioGRID) [PMID 30554943, 31239290, 32416067]; BRD9 (BioGRID) [PMID 31753913]; BRINP1 (IntAct/BioGRID) [PMID 26496610]; C9orf78 (BioGRID) [PMID 35241646]; CAPRIN1 (BioGRID) [PMID 35831314]; CASP4 (IntAct/BioGRID) [PMID 17353931]; CCND1 (BioGRID) [PMID 21654808]; CCNF (BioGRID) [PMID 36114006]; CDC14A (BioGRID) [PMID 28675297]; CDC14B (IntAct/BioGRID) [PMID 27880917]; CDC25B (BioGRID) [PMID 28675297]; CDC34 (BioGRID) [PMID 29564676]; CDC5L (IntAct/BioGRID) [PMID 20467437]; CDKN3 (BioGRID) [PMID 28675297]; CENPA (BioGRID) [PMID 34079125]; CEP19 (IntAct/BioGRID) [PMID 26638075]; CFTR (IntAct) [PMID 36012204]; CHAF1A (BioGRID) [PMID 22232658]; CHD3 (BioGRID) [PMID 28977666, 35831314]; CHD4 (BioGRID) [PMID 35831314]; CHD8 (IntAct/BioGRID) [PMID 26496610]; CHEK1 (BioGRID) [PMID 20029092]; CIT (BioGRID) [PMID 31586073].
MSH6 interacts with CLEC16A (BioGRID) [PMID 36538041]; CLSPN (BioGRID) [PMID 20029092]; COIL (BioGRID) [PMID 34079125]; CREBBP (BioGRID/HPRD) [PMID 16051665]; CSNK2A1 (IntAct/BioGRID) [PMID 22113938]; CTNNB1 (BIND) [PMID 15735679]; CUL3 (IntAct/BioGRID) [PMID 21145461, 35563538]; CUL7 (BioGRID) [PMID 31343991]; CYLD (BioGRID) [PMID 27591049]; DCK (BioGRID) [PMID 35831314]; DCLRE1B (HPRD) [PMID 16990800]; DCTN1 (BioGRID) [PMID 35831314]; DCTN4 (BioGRID) [PMID 35831314]; DDX23 (BioGRID) [PMID 35831314]; DECR1 (IntAct/BioGRID) [PMID 26496610]; DGCR8 (BioGRID) [PMID 34188037]; DHRS9 (HPRD) [PMID 16990800]; DICER1 (BioGRID) [PMID 35831314]; DTL (BioGRID) [PMID 21725088]; E2F1 (BIND) [PMID 11799067, 15619620]; E2F3 (BIND/IntAct) [PMID 11799067, 22157815]; E2F4 (BIND) [PMID 11799067, 15525513, 15782160]; EFTUD2 (BioGRID) [PMID 28515276]; EGLN3 (BioGRID) [PMID 26972000]; ELOC (HPRD) [PMID 16990800].
MSH6 interacts with EP300 (BioGRID/HPRD) [PMID 16051665, 33742100]; ESR1 (BIND/IntAct/BioGRID) [PMID 15345050, 31527615]; EXO1 (BioGRID) [PMID 35271311]; FAF2 (BioGRID) [PMID 26389662]; FAM120A (BioGRID) [PMID 35831314]; FAM174A (BioGRID) [PMID 33961781]; FBXO25 (BioGRID) [PMID 20473970]; FBXW7 (BioGRID) [PMID 29346117, 33658012]; FEN1 (BioGRID) [PMID 26344197, 35271311]; FLI1 (BIND) [PMID 16007217]; FLII (BioGRID) [PMID 35831314]; FOXC1 (BioGRID) [PMID 34551306]; FOXO3 (BIND) [PMID 15688014]; FZR1 (BioGRID) [PMID 33306668]; G3BP1 (BioGRID) [PMID 26777405]; GABARAP (IntAct) [PMID 20562859]; GABRA1 (BioGRID) [PMID 36030824]; GANAB (BioGRID) [PMID 22863883]; GATA4 (BioGRID) [PMID 35182466]; GATAD2A (BioGRID) [PMID 35831314]; GPAT4 (BioGRID) [PMID 35271311]; GPR45 (BioGRID) [PMID 33961781]; GRB7 (BioGRID) [PMID 34718347]; H2AC14 (BioGRID) [PMID 35271311]; H2AX (BioGRID) [PMID 26095369, 28242625].
MSH6 interacts with H2AZ1 (IntAct/BioGRID) [PMID 24463511, 28242625, 35271311]; H2BC10 (BioGRID) [PMID 34079125]; H2BC21 (BioGRID) [PMID 35271311]; H2BC4 (BioGRID) [PMID 34079125]; H2BC5 (BioGRID) [PMID 35271311]; H2BC6 (BioGRID) [PMID 34079125]; H2BC7 (BioGRID) [PMID 34079125]; H2BC8 (BioGRID) [PMID 34079125]; H3-3A (IntAct/BioGRID) [PMID 26496610, 36089195]; H3-3B (IntAct/BioGRID) [PMID 26496610, 36089195]; H3C1 (IntAct/BioGRID) [PMID 26912663, 29568061, 36089195]; H3C10 (IntAct/BioGRID) [PMID 26912663, 29568061, 36089195]; H3C11 (IntAct/BioGRID) [PMID 26912663, 29568061, 36089195]; H3C12 (IntAct/BioGRID) [PMID 26912663, 29568061, 36089195]; H3C2 (IntAct/BioGRID) [PMID 26912663, 29568061, 36089195]; H3C3 (IntAct/BioGRID) [PMID 26912663, 29568061, 36089195]; H3C4 (IntAct/BioGRID) [PMID 26912663, 29568061, 36089195]; H3C6 (IntAct/BioGRID) [PMID 26912663, 29568061, 36089195]; H3C7 (IntAct/BioGRID) [PMID 26912663, 29568061, 36089195]; H3C8 (IntAct/BioGRID) [PMID 26912663, 29568061, 36089195]; HDAC1 (BioGRID) [PMID 35831314]; HDAC11 (IntAct/BioGRID) [PMID 23752268]; HDAC6 (BioGRID) [PMID 24882211]; HDGF (BioGRID) [PMID 26344197]; HIF1A (BIND/BioGRID) [PMID 15780936, 27320910].
MSH6 interacts with HNF1A (BIND) [PMID 14988562]; HRAS (IntAct/BioGRID) [PMID 24412244]; HROB (BioGRID) [PMID 35271311]; HSPA1A (BioGRID) [PMID 32687490]; HSPA1B (BioGRID) [PMID 32687490]; HSPA7 (BioGRID) [PMID 32687490]; HSPA8 (BioGRID) [PMID 32687490]; HSPB1 (BioGRID) [PMID 30669930]; HUS1 (BioGRID) [PMID 20188637]; HYOU1 (BioGRID) [PMID 22863883]; IFI16 (IntAct/BioGRID) [PMID 25665578]; IVNS1ABP (BioGRID) [PMID 35831314]; JUN (BIND) [PMID 15546613]; KANK2 (IntAct) [PMID 22371500]; KAT2A (HPRD) [PMID 16260778]; KIAA1191 (IntAct/BioGRID) [PMID 26496610]; KIF23 (BioGRID) [PMID 31586073]; KPNA2 (BioGRID) [PMID 35831314]; LRRC31 (BioGRID) [PMID 33005030]; LRRC59 (BioGRID) [PMID 32788342]; LRRFIP1 (BioGRID) [PMID 35831314]; LRRK2 (IntAct) [PMID 31046837]; MACROH2A1 (BioGRID) [PMID 28242625]; MAP1LC3A (IntAct) [PMID 20562859]; MAP2K1 (IntAct/BioGRID) [PMID 24412244].
MSH6 interacts with MATR3 (BioGRID) [PMID 29884807, 35831314]; MBD1 (BIND) [PMID 14633992]; MBD2 (BIND) [PMID 14633992]; MBD3 (BIND) [PMID 14633992]; MCC (IntAct) [PMID 17353931]; MCM8 (BioGRID) [PMID 35271311]; MCM9 (BioGRID) [PMID 26300262, 26870752, 35271311]; MECOM (BioGRID) [PMID 23858473]; MECP2 (BIND) [PMID 14633992]; MED9 (IntAct) [PMID 15175163]; METTL3 (IntAct/BioGRID) [PMID 29507755]; MLH1 (BioGRID/HPRD) [PMID 10748159, 10783165, 11877377, 12799449, 30770470, 35831314]; MOB3C (BioGRID) [PMID 37536630]; MORF4L1 (BioGRID) [PMID 19553677]; MRE11 (BioGRID/HPRD) [PMID 10783165, 11877377, 35831314]; MSH2 (BIND/IntAct/DIP/BioGRID/HPRD) [PMID 8942985, 9428522, 9774676, 10029069, 10748159, 10783165 and 19 more]; MSH3 (BioGRID) [PMID 22939629]; MTMR4 (BioGRID) [PMID 25659891]; MUTYH (BIND/BioGRID/HPRD) [PMID 11801590]; MYC (BIND/IntAct/BioGRID) [PMID 15780936, 17314511, 17353931, 29467282, 36424410]; MYH10 (BioGRID) [PMID 35831314]; NAA40 (BioGRID) [PMID 33916271]; NANS (IntAct/BioGRID) [PMID 24412244]; NAP1L1 (HPRD) [PMID 16990800]; NBN (BioGRID/HPRD) [PMID 10783165, 11877377, 35831314].
MSH6 interacts with NCL (BioGRID) [PMID 27049334]; NR2C2 (BioGRID) [PMID 30463901]; NTRK1 (BioGRID) [PMID 25921289]; NUCKS1 (BioGRID) [PMID 35831314]; NUDCD1 (IntAct) [PMID 29021621]; P2RY6 (IntAct/BioGRID) [PMID 30833792]; PAK4 (IntAct) [PMID 29100370]; PARP1 (BioGRID) [PMID 35271311]; PARP2 (IntAct/BioGRID) [PMID 26496610]; PBRM1 (BioGRID) [PMID 35831314]; PCNA (BIND/IntAct/BioGRID/HPRD) [PMID 11005803, 11274057, 12171929, 15225546, 21725088, 22232658 and 6 more]; PELO (HPRD) [PMID 16990800]; PINK1 (BioGRID) [PMID 31300519]; PLEKHA4 (BioGRID) [PMID 31091453]; PMS1 (BioGRID) [PMID 10748159]; PMS2 (BioGRID/HPRD) [PMID 10748159, 12799449, 17148452]; POLE (BioGRID) [PMID 26344197]; POLK (BioGRID) [PMID 24038355]; POLR2A (BIND) [PMID 15899964]; POT1 (BioGRID) [PMID 35831314]; POU5F1 (BioGRID) [PMID 26687479]; PPP4C (BioGRID) [PMID 35831314]; PPP4R2 (BioGRID) [PMID 35831314]; PPP4R3A (BioGRID) [PMID 35831314]; PRDX1 (BioGRID) [PMID 26344197].
MSH6 interacts with PRDX2 (BioGRID) [PMID 26344197]; PRKAG3 (IntAct/BioGRID) [PMID 32707033]; PRKCZ (BioGRID/HPRD) [PMID 15808853, 35831314]; PRKDC (BioGRID) [PMID 21075794]; PRKN (BioGRID) [PMID 35256949]; PRP4K (BioGRID) [PMID 35831314]; PSMA2 (HPRD) [PMID 16990800]; PSMA3 (HPRD) [PMID 16990800]; PSMA5 (HPRD) [PMID 16990800]; PSMA6 (HPRD) [PMID 16990800]; PSMA7 (HPRD) [PMID 16990800]; PSMB1 (HPRD) [PMID 16990800]; PSMB7 (HPRD) [PMID 16990800]; PSMC1 (HPRD) [PMID 16990800]; PSMC2 (HPRD) [PMID 16990800]; PSMC3 (HPRD) [PMID 16990800]; PSMC4 (HPRD) [PMID 16990800]; PSMC5 (HPRD) [PMID 16990800]; PSMC6 (HPRD) [PMID 16990800]; PSMD11 (HPRD) [PMID 16990800]; PSMD12 (HPRD) [PMID 16990800]; PSMD13 (HPRD) [PMID 16990800]; PSMD2 (HPRD) [PMID 16990800]; PSMD4 (IntAct/HPRD) [PMID 16990800]; PSMD6 (HPRD) [PMID 16990800].
MSH6 interacts with PTBP3 (IntAct) [PMID 22575643]; PTEN (BioGRID) [PMID 31685992]; PTGES3 (BioGRID) [PMID 35271311]; PTPMT1 (BioGRID) [PMID 28675297]; PTPRM (BioGRID) [PMID 28675297]; RAB3GAP1 (BioGRID) [PMID 35831314]; RAB3GAP2 (BioGRID) [PMID 35831314]; RAD1 (BioGRID) [PMID 20188637]; RAD21 (BioGRID) [PMID 26344197]; RAD23A (HPRD) [PMID 16990800]; RAD23B (HPRD) [PMID 16990800]; RAD50 (BioGRID/HPRD) [PMID 10783165, 11877377, 16260778, 35831314]; RAD51 (BioGRID) [PMID 15064730]; RAD9A (BioGRID) [PMID 20188637]; RBL2 (BIND) [PMID 15525513]; RBM25 (BioGRID) [PMID 35831314]; RCL1 (HPRD) [PMID 16990800]; RCOR1 (BioGRID) [PMID 35831314]; RECQL4 (BioGRID) [PMID 29229926]; RFC1 (BioGRID/HPRD) [PMID 10783165, 11877377, 35831314]; RFC4 (BioGRID) [PMID 35831314]; RIGI (BioGRID) [PMID 32513696]; RIN3 (IntAct/BioGRID) [PMID 32552912]; RIOK1 (BioGRID) [PMID 21081503]; RMC1 (IntAct/BioGRID) [PMID 33144569].
MSH6 interacts with RNF113A (BioGRID) [PMID 35819319]; RNF123 (BioGRID) [PMID 29676528]; RNF126 (BioGRID) [PMID 26508657]; RPS6KB2 (BioGRID) [PMID 25324306]; RRP1B (IntAct) [PMID 20926688]; RUFY1 (BioGRID) [PMID 36282215]; RUSC2 (IntAct/BioGRID) [PMID 26496610]; RYBP (IntAct) [PMID 34316702]; SAMHD1 (BioGRID) [PMID 22863883]; SBNO1 (BioGRID) [PMID 35831314]; SERF2 (HPRD) [PMID 16990800]; SF3B2 (BioGRID) [PMID 35831314]; SIRT6 (BioGRID) [PMID 24169447, 34244565]; SIRT7 (BioGRID) [PMID 22586326]; SLC15A3 (IntAct/BioGRID) [PMID 30833792]; SLC16A11 (IntAct) [PMID 28666119]; SLX4 (BioGRID) [PMID 22902628, 31495888, 37071664]; SMARCAD1 (BioGRID) [PMID 21549307, 35271311]; SMARCC1 (BioGRID) [PMID 35831314]; SMARCC2 (BioGRID) [PMID 35831314]; SMC1A (BioGRID) [PMID 14657349]; SMC2 (BioGRID) [PMID 35831314]; SMC3 (BioGRID) [PMID 26344197]; SNAI1 (BioGRID) [PMID 29331416]; SNCA (BioGRID) [PMID 36634849].
MSH6 interacts with SNRNP70 (BioGRID) [PMID 29802200]; SNW1 (IntAct/BioGRID) [PMID 20467437]; SP1 (BIND) [PMID 15780936]; SPDL1 (BioGRID) [PMID 30258100]; SPRTN (BioGRID) [PMID 33567341]; SRSF1 (BioGRID) [PMID 35831314]; SSRP1 (BioGRID) [PMID 35271311]; STK4 (IntAct) [PMID 23386615]; STX3 (IntAct/BioGRID) [PMID 26496610]; SUMO2 (BioGRID) [PMID 32786267]; SUPT16H (BioGRID) [PMID 22939629]; SUPT5H (BioGRID) [PMID 22863883]; TAF1 (BIND) [PMID 15899964, 15988478]; TATDN3 (BioGRID) [PMID 35271311]; TIPARP (BioGRID) [PMID 35439318]; TNFSF13B (IntAct/BioGRID) [PMID 30833792]; TNPO2 (BioGRID) [PMID 35831314]; TOP1 (BioGRID) [PMID 35271311]; TOPBP1 (BioGRID) [PMID 20029092]; TP53 (BIND/BioGRID) [PMID 15064730, 15780936, 16009130, 35831314]; TRIM14 (BioGRID) [PMID 29053956]; TRIM25 (BioGRID) [PMID 29117863]; TRIM28 (BioGRID) [PMID 29955894]; TRIM29 (BioGRID) [PMID 26095369]; TRIM33 (BioGRID) [PMID 36261009].
MSH6 interacts with TRIM67 (BioGRID) [PMID 36215168]; TRRAP (HPRD) [PMID 16260778]; UBR5 (BioGRID) [PMID 32867711]; UHRF1 (BioGRID) [PMID 28803780]; UNC93B1 (IntAct/BioGRID) [PMID 30833792]; UNK (BioGRID) [PMID 25737280]; USP15 (BioGRID) [PMID 35831314]; USP53 (BioGRID) [PMID 35654790]; VIRMA (BioGRID) [PMID 29507755]; WDHD1 (BioGRID) [PMID 35831314]; WDR76 (BioGRID) [PMID 31353912]; WEE2-AS1 (BioGRID) [PMID 36168628]; WWOX (BioGRID) [PMID 30619736]; XRCC5 (BioGRID) [PMID 21075794]; XRCC6 (BioGRID) [PMID 21075794, 22863883, 30585729]; YTHDC1 (BioGRID) [PMID 34048709]; YY1 (IntAct) [PMID 23531880]; ZBTB2 (BioGRID) [PMID 33301849]; ZBTB38 (BioGRID) [PMID 29490077]; ZDBF2 (BioGRID) [PMID 35271311]; ZDHHC5 (IntAct) [PMID 31402609]; ZNF263 (BioGRID) [PMID 32051553]; ZNF330 (BioGRID) [PMID 34079125]; ZNF746 (BioGRID) [PMID 25315684]; ZRANB1 (BioGRID) [PMID 35944360].
MSH6 interacts with ZUP1 (BioGRID) [PMID 29576527].
MSH6 is in a complex with ATM (CORUM) [PMID 10783165]; BACH1 (CORUM) [PMID 16391231]; BARD1 (CORUM) [PMID 16391231]; BLM (CORUM) [PMID 10783165, 15064730]; BRCA1 (CORUM) [PMID 10783165, 16260778, 16391231]; KAT2A (CORUM) [PMID 16260778]; MLH1 (CORUM) [PMID 10748159, 10783165, 11441019, 16204460, 16391231]; MRE11 (CORUM) [PMID 10783165]; MSH2 (IntAct/CORUM) [PMID 7604264, 8942985, 9428522, 10748159, 10783165, 11005803 and 7 more]; NBN (CORUM) [PMID 10783165]; PCNA (CORUM) [PMID 11005803, 16204460, 16303135]; PMS1 (CORUM) [PMID 10748159]; PMS2 (CORUM) [PMID 10748159, 11441019, 16204460]; PRKCZ (CORUM) [PMID 15808853]; RAD50 (CORUM) [PMID 10783165]; RAD51 (CORUM) [PMID 15064730]; RFC1 (CORUM) [PMID 10783165]; RFC2 (CORUM) [PMID 10783165]; RFC4 (CORUM) [PMID 10783165]; SUPT3H (CORUM) [PMID 16260778]; TADA3 (CORUM) [PMID 16260778]; TAF10 (CORUM) [PMID 16260778]; TAF5L (CORUM) [PMID 16260778]; TAF9 (CORUM) [PMID 16260778]; TOPBP1 (CORUM) [PMID 16391231].
MSH6 is in a complex with TP53 (CORUM) [PMID 15064730]; TRRAP (CORUM) [PMID 16260778].